GAD Gene-Disease Associations
Organism: Homo sapiens
Source: Harmonizome
Gene-disease associations curated from genetic association studies

CXCL12, IL6 (waldenstrom macroglobulinemia; A malignant monoclonal gammopathy characterized by a high level of an IgM monoclonal protein. (Human Phenotype Ontology, HP_0005508))
G6PD, SLCO1B1, UGT1A1 (hyperbilirubinemia, neonatal)
CYP2C9, VKORC1 (phenprocoumon)
CYP2C9 (candesartan; A benzimidazolecarboxylic acid that is 1H-benzimidazole-7-carboxylic acid substituted by an ethoxy group at position 2 and a ({2'-(1H-tetrazol-5-yl)[1,1'-biphenyl]-4-yl}methyl) group at position 1. It is a angiotensin receptor antagonist used for the treatment of hypertension. (Chemical Entities of Biological Interest Ontology, CHEBI_3347))
RGS2 (postmortem changes)
GSTM1, GSTT1 (mountain sickness; disease cluster belonging to disease group other (Genetic Association Database))
COMT, MAOA (narcolepsy-cataplexy symptoms; disease cluster belonging to disease group neurological (Genetic Association Database))
FGB (fibrinogen; budd-chiari syndrome; disease cluster belonging to disease group metabolic (Genetic Association Database))
CDKL5, MECP2 (rett syndrome; seizures; disease cluster belonging to disease group developmental (Genetic Association Database))
HLA-DRB1, IL13, IL18 (latex allergy; disease cluster belonging to disease group immune (Genetic Association Database))
FHIT, NTM, RASGRP4, SLTM (asperger syndrome; An autism spectrum disorder that is characterized by significant difficulties in social interaction, along with restricted and repetitive patterns of behavior and interests. It differs from other autism spectrum disorders by its relative preservation of linguistic and cognitive development. (Human Disease Ontology, DOID_0050432))
CASP12, TLR1 (malaria, falciparum; pregnancy complications, parasitic; disease cluster belonging to disease group infection (Genetic Association Database))
CNR1, FAAH (anorexia nervosa and bulimia nervosa; disease cluster belonging to disease group psych (Genetic Association Database))
BDNF, FADS1, FADS2 (depression, postpartum)
HLA-A, HLA-B, NOS1, NOS3 (nephrosis, lipoid)
CYP1A1, PON1 (environmental illness;; A syndrome that is an adverse physical reaction to low levels of many common chemicals. (Human Disease Ontology, DOID_4661))
HLA-DQB1, HLA-DRB1, HLA-DRB4, HLA-DRB5 (allergy, latex; latex allergy; disease cluster belonging to disease group immune (Genetic Association Database))
SERPINE1 (avascular osteonecrosis; disease cluster belonging to disease group unknown (Genetic Association Database))
FXN (g130v mutation; disease cluster belonging to disease group other (Genetic Association Database))
DNMT1, DNMT3A, DNMT3B, DNMT3L, TRDMT1 (subtelomeric hypomethylation; disease cluster belonging to disease group other (Genetic Association Database))
CYP2C19 (esophagitis, peptic; gastroesophageal reflux; disease cluster belonging to disease group unknown (Genetic Association Database))
GSTP1 (telangiectasis)
CYP2C19 (omeprezole pharmacokinetics; disease cluster belonging to disease group pharmacogenomic (Genetic Association Database))
GNAS (hypotension, orthostatic)
ABCB1, CYP2C9, CYP3A4, CYP3A5 (pharmacogenetic diversity; disease cluster belonging to disease group pharmacogenomic (Genetic Association Database))
HTT (huntington's disease; ataxia (sca); disease cluster belonging to disease group neurological (Genetic Association Database))
ACE, APOE, NPHS2 (focal segmental glomsclerosis; glomerulosclerosis, focal segmental; nephrotic syndrome; disease cluster belonging to disease group unknown (Genetic Association Database))
ACE, AGT, DRD2 (metamphetamine dependence; A drug dependence that is a psychological dependency on the regular use of metamphetamine. (Experimental Factor Ontology, EFO_0004701))
HSPA4, IFNG, IL6, TNF (carotid plaque; disease cluster belonging to disease group cardiovascular (Genetic Association Database))
IL10, IL12A, IL1B, IL6, TNF (cytokine production; The appearance of a cytokine due to biosynthesis or secretion following a cellular stimulus, resulting in an increase in its intracellular or extracellular levels. (Gene Ontology, GO_0001816))
